Organism: Mus musculus
Source: Alliance of Genome Resources disease annotations
Evidence codes: IEA electronic annotation; TAS traceable author statement

Associated genes (35):
- Csf3 (colony stimulating factor 3 (granulocyte)): implicated via orthology, IEA based on CSF3 (Hsa)
- Cxcr4 (C-X-C motif chemokine receptor 4): implicated via orthology, IEA based on CXCR4 (Hsa)
- Cyp2c37 (cytochrome P450, family 2. subfamily c, polypeptide 37): implicated via orthology, IEA based on CYP2C8 (Hsa)
- Cyp2c40 (cytochrome P450, family 2, subfamily c, polypeptide 40): implicated via orthology, IEA based on CYP2C8 (Hsa)
- Cyp2c50 (cytochrome P450, family 2, subfamily c, polypeptide 50): implicated via orthology, IEA based on CYP2C8 (Hsa)
- Cyp2c54 (cytochrome P450, family 2, subfamily c, polypeptide 54): implicated via orthology, IEA based on CYP2C8 (Hsa)
- Cyp2c65 (cytochrome P450, family 2, subfamily c, polypeptide 65): implicated via orthology, IEA based on CYP2C8 (Hsa)
- Cyp2c66 (cytochrome P450, family 2, subfamily c, polypeptide 66): implicated via orthology, IEA based on CYP2C8 (Hsa)
- Cyp2c67 (cytochrome P450, family 2, subfamily c, polypeptide 67): implicated via orthology, IEA based on CYP2C8 (Hsa)
- Cyp2c68 (cytochrome P450, family 2, subfamily c, polypeptide 68): implicated via orthology, IEA based on CYP2C8 (Hsa)
- Cyp2c69 (cytochrome P450, family 2, subfamily c, polypeptide 69): implicated via orthology, IEA based on CYP2C8 (Hsa)
- Cyp3a11 (cytochrome P450, family 3, subfamily a, polypeptide 11): implicated via orthology, IEA based on CYP3A5 (Hsa)
- Cyp3a13 (cytochrome P450, family 3, subfamily a, polypeptide 13): implicated via orthology, IEA based on CYP3A5 (Hsa)
- Cyp3a16 (cytochrome P450, family 3, subfamily a, polypeptide 16): implicated via orthology, IEA based on CYP3A5 (Hsa)
- Cyp3a25 (cytochrome P450, family 3, subfamily a, polypeptide 25): implicated via orthology, IEA based on CYP3A5 (Hsa)
- Cyp3a41a (cytochrome P450, family 3, subfamily a, polypeptide 41A): implicated via orthology, IEA based on CYP3A5 (Hsa)
- Cyp3a41b (cytochrome P450, family 3, subfamily a, polypeptide 41B): implicated via orthology, IEA based on CYP3A5 (Hsa)
- Cyp3a44 (cytochrome P450, family 3, subfamily a, polypeptide 44): implicated via orthology, IEA based on CYP3A5 (Hsa)
- Cyp3a59 (cytochrome P450, family 3, subfamily a, polypeptide 59): implicated via orthology, IEA based on CYP3A5 (Hsa)
- Gstm1 (glutathione S-transferase, mu 1): implicated via orthology, IEA based on GSTM1 (Hsa)
- Gstm2 (glutathione S-transferase, mu 2): implicated via orthology, IEA based on GSTM1 (Hsa)
- Gstm3 (glutathione S-transferase, mu 3): implicated via orthology, IEA based on GSTM1 (Hsa)
- Gstm6 (glutathione S-transferase, mu 6): implicated via orthology, IEA based on GSTM1 (Hsa)
- Gstp1 (glutathione S-transferase, pi 1): implicated via orthology, IEA based on GSTP1 (Hsa)
- Gstp2 (glutathione S-transferase, pi 2): implicated via orthology, IEA based on GSTP1 (Hsa)
- Gstp3 (glutathione S-transferase pi 3): implicated via orthology, IEA based on GSTP1 (Hsa)
- Gstt1 (glutathione S-transferase, theta 1): implicated via orthology, IEA based on GSTT1 (Hsa)
- Il1b (interleukin 1 beta): implicated via orthology, IEA based on IL1B (Hsa)
- Il1rn (interleukin 1 receptor antagonist): marker via orthology, IEA based on IL1RN (Hsa)
- Nat1 (N-acetyl transferase 1): implicated via orthology, IEA based on NAT2 (Hsa)
- Nat2 (N-acetyltransferase 2 (arylamine N-acetyltransferase)): implicated via orthology, IEA based on NAT2 (Hsa)
- Nat3 (N-acetyltransferase 3): implicated via orthology, IEA based on NAT2 (Hsa)
- Nudt15 (nudix hydrolase 15): implicated, TAS (Nudt15<em1Maska>) PMID:31645647
- Plat (plasminogen activator, tissue): marker via orthology, IEA based on PLAT (Hsa)
- Tpmt (thiopurine methyltransferase): implicated via orthology, IEA based on TPMT (Hsa)

Further genes annotated to more specific terms (71):
Abcb1a, Abcb1b, Abcc2, Ace, AI182371, Ak2, Ap3b1, C5ar1, Ccl12, Ccl2, Ccl28, Cd28, Clpb, Copz1, Crp, Csf1r, Csf2, Csf3r, Cxcr2, Dbf4, Dpyd, Ednrb, Elane, Ercc1, Ercc2,
Ercc6, Fcgr2b, Fcgr3, Fcgr4, Foxp3, G6pc3, Gata1, Gfi1, Gimap3, Gimap5, H2-Ab1, Hax1, Hc, Hyou1, Il1a, Il2ra, Itpa, Jagn1, Magt1, Mbl2, Mdm2, Mki67, Nqo2, Pold1, Ptafr,
Sec61a1, Slco1b2, Sod2, Srp54a, Srp54b, Srp54c, Srp68, Stat2, Stat3, Tert, Themis, Tnf, Trp53, Ugt1a1, Usb1, Vav1, Vps45, Was, Washc4, Wdr1, Wipf1

Disease: leukopenia
A leukocyte disorder that is characterized by a decrease in the number of white blood cells (leukocytes) found in the blood, which places individuals at increased risk of infection.
Identifier: DOID:615
Synonyms: leucopenia; leukocytopenia; leukocytopenias; leukopenias
Parent terms: is a leukocyte disease
Child terms with annotated genes: reticular dysgenesis (1); agranulocytosis (81); lymphopenia (19)
